Organism: Mus musculus
Source: Gene Ontology annotations
Aspect: molecular function
Evidence codes: IBA biological aspect of ancestor; IDA direct assay; IEA electronic annotation; ISO sequence orthology; ISS sequence or structural similarity

Genes annotated directly (7):
- Pop1: contributes to, ISO
- Pop5: contributes to, IEA; ISO | enables, IDA PMID:11413139
- Prorp (protein only RNase P catalytic subunit): enables, IEA; ISS; IBA; ISO
- Rpp21: contributes to, IEA; ISO
- Rpp30: contributes to, IEA; ISO
- Rpp38: contributes to, IBA; ISO
- Rpp40: contributes to, ISS; IBA; IEA; ISO | enables, ISO PMID:9630247

Genes annotated directly: contributes to, ISS; IEA; ISO (4):
Pop4, Pop7, Rpp14, Rpp25

Genes annotated directly: enables, IEA (17):
Gm22902, Gm25694, Gm24943, Gm23916, Gm26174, Gm26351, Rprl3, Gm24885, Gm22811, Gm23984, Gm24687, Rprl2, Gm25863, Gm26464, Gm25661, Rpph1, Gm25043

GO term: ribonuclease P activity
Catalysis of the endonucleolytic cleavage of RNA, removing 5' extra nucleotides from tRNA precursor.
Identifier: GO:0004526
Synonyms: RNase P; tRNA 5' leader endonuclease activity
Parent terms: is a tRNA-specific ribonuclease activity; is a RNA endonuclease activity producing 5'-phosphomonoesters, hydrolytic mechanism
